# PTPRM

Organism: Homo sapiens
Source: Harmonizome dataset Pathway Commons Protein-Protein Interactions
Set type: interacting protein
Association: protein-protein associations from low-throughput or high-throughput protein-protein interaction data
Measurement: association by data aggregation

protein tyrosine phosphatase, receptor type, M. The protein encoded by this gene is a member of the protein tyrosine phosphatase (PTP) family. PTPs are known to be signaling molecules that regulate a variety of cellular processes including cell growth, differentiation, mitotic cycle, and oncogenic transformation. This PTP possesses an extracellular region, a single transmembrane region, and two tandem catalytic domains, and thus represents a receptor-type PTP. The extracellular region contains a meprin-A5 antigen-PTP mu (MAM) domain, an Ig-like domain and four fibronectin type III-like repeats. This PTP has been shown to mediate cell-cell aggregation through the interaction with another molecule of this PTP on an adjacent cell. This PTP can interact with scaffolding protein RACK1/GNB2L1, which may be necessary for the downstream signaling in response to cell-cell adhesion. Alternative splicing results in multiple transcripts encoding distinct isoforms. [provided by RefSeq, Jul 2008] (NCBI Entrez Gene Database, 5797)

Genes (13):
- AFDN (afadin, adherens junction formation factor)
- PTPRS (protein tyrosine phosphatase receptor type S)
- PPFIBP1 (PPFIB scaffold protein 1)
- PTPRK (protein tyrosine phosphatase receptor type K)
- NECTIN3 (nectin cell adhesion molecule 3)
- CTNND1 (catenin delta 1)
- PCSK5 (proprotein convertase subtilisin/kexin type 5)
- CDH1 (cadherin 1)
- PIP5K1C (phosphatidylinositol-4-phosphate 5-kinase type 1 gamma)
- RACK1 (receptor for activated C kinase 1)
- LCK (LCK proto-oncogene, Src family tyrosine kinase)
- PTPRA (protein tyrosine phosphatase receptor type A)
- CTNNB1 (catenin beta 1)

Link: http://www.ncbi.nlm.nih.gov/gene/5797
